# endomembrane system (GO:0012505)

Organism: Rattus norvegicus
Source: miEAA, GO Annotations indirect mature

microRNAs (11):
rno-miR-133a-3p, rno-miR-29c-3p, rno-miR-24-3p, rno-miR-290, rno-miR-133b-3p, rno-miR-150-5p, rno-miR-29b-3p, rno-miR-298-5p, rno-miR-29a-3p, rno-miR-342-3p, rno-miR-497-5p
